Disease: Stenosis of duodenum
Species: Homo sapiens
Database: DisGeNET, all sources
UMLS: C0238093
Class: Anatomical Abnormality

Score 0.1 to 0.3 (29):
BRCA1, BRCA2, CFTR, ERCC4, FANCA, FANCC, FANCD2, FANCE, FANCB, FANCF, FANCG, FOXF1, GATA1, RAD51, RAD51C, RARB, XRCC2, CDC45, MAD2L2, UBE2T, FANCL, RFWD3, FANCI, TTC7A, FANCM,
STRA6, PALB2, BRIP1, SLX4
